Gene list: Coronary Thrombosis
Species: Homo sapiens
Database: Harmonizome dataset DisGeNET Gene-Disease Associations
Link: https://www.disgenet.org/browser/0/1/0/C0010072
Set type: disease
Association: gene-disease associations curated from genetic association studies
Measurement: genetic association by data aggregation from genome-wide association and other genetic association studies

Genes (34):
F3 ITGB3 CD44 REN PLA2G2A P2RY1 ESR1 F2 TFPI TPSD1 PLG SOD2 MMP9 ITGA2 VWF SERPINE1 PLA2G1B GP1BA SIRT3 P2RY12 CD14 PLAT GPX3 ACE ITGA2B
PLA2G6 GP5 MMP3 HPSE2 GP6 GLS HPSE VCAN F2R
